Cell type: CD4+ T cell, Colon
Species: Homo sapiens
Database: CellMarker 2.0
Cell Ontology: CL:0000624
Papers: HIV persists in CCR6+CD4+ T cells from colon and blood during antiretroviral therapy. AIDS (London, England) 2016 (PMID 27835617)
Tissue: Colon
Condition: normal

Marker genes (1):
- CCR6 (C-C motif chemokine receptor 6): experiment (PMID 27835617)
